GO term: pronuclear envelope synthesis
Species: Caenorhabditis elegans
Database: Gene Ontology annotations
Description: Synthesis and ordering of the envelope of pronuclei.
Identifier: GO:0018985
Parent terms: is a nuclear envelope organization; part of single fertilization
Aspect: biological process
Evidence codes: IMP mutant phenotype

Genes annotated directly (1):
- let-92 (Serine/threonine-protein phosphatase 2A catalytic subunit): involved in, IMP PMID:17218259
